# uremia

Organism: Rattus norvegicus
Source: Alliance of Genome Resources disease annotations
Evidence codes: IAGP association of genotype and phenotype; IDA direct assay; IEA electronic annotation; IEP expression pattern

A clinical syndrome associated with the retention of renal waste products or uremic toxins in the blood. It is usually the result of RENAL INSUFFICIENCY. Most uremic toxins are end products of protein or nitrogen CATABOLISM, such as UREA or CREATININE. Severe uremia can lead to multiple organ dysfunctions with a constellation of symptoms.

Associated genes (15):
- Ager (advanced glycosylation end product-specific receptor): marker, IEP PMID:16757496
- Agl (amylo-alpha-1,6-glucosidase and 4-alpha-glucanotransferase): implicated, IDA PMID:807434
- Alpl (alkaline phosphatase, biomineralization associated): marker, IEP PMID:18288101
- Angpt2 (angiopoietin 2): implicated, IDA PMID:18751736 | marker, IEP PMID:18751736
- Anks6 (ankyrin repeat and sterile alpha motif domain containing 6): implicated, IAGP PMID:7933831; IAGP (Anks6<PKD>) PMID:7933831
- Comt (catechol-O-methyltransferase): implicated via orthology, IEA based on COMT (Hsa)
- Edn1 (endothelin 1): marker, IEP PMID:11518857
- Fgf23 (fibroblast growth factor 23): marker, IEP PMID:19339809
- Hnrnpd (heterogeneous nuclear ribonucleoprotein D): implicated, IDA PMID:16291838
- Mstn (myostatin): marker, IEP PMID:16871256
- Nos2 (nitric oxide synthase 2): marker, IEP PMID:21957179
- Pth (parathyroid hormone): marker, IEP PMID:22902873
- Ptk2 (protein tyrosine kinase 2): marker, IEP PMID:17514628
- Retn (resistin): marker via orthology, IEA based on RETN (Hsa)
- Th (tyrosine hydroxylase): marker, IEP PMID:2875142

Further genes annotated to more specific terms (21):
- Adamts13 (ADAM metallopeptidase with thrombospondin type 1 motif, 13)
- C1galt1c1 (C1GALT1-specific chaperone 1)
- C3 (complement C3)
- Ccl2 (C-C motif chemokine ligand 2)
- Cd36 (CD36 molecule)
- Cd46 (CD46 molecule)
- Cd46l1 (CD46 molecule like 1)
- Cfb (complement factor B)
- Cfh (complement factor H)
- Cfhr1 (complement factor H-related 1)
- Cfhr2l1 (complement factor H-related 2-like 1)
- Cfi (complement factor I)
- F2 (coagulation factor II, thrombin)
- Gp1ba (glycoprotein Ib platelet subunit alpha)
- Hp (haptoglobin)
- Il1rl1 (interleukin 1 receptor-like 1)
- Il1rn (interleukin 1 receptor antagonist)
- Mbl2 (mannose binding lectin 2)
- Pla2g7 (phospholipase A2 group VII)
- Plat (plasminogen activator, tissue type)
- Thbd (thrombomodulin)

Identifier: DOID:4676
Synonyms: uremia of renal origin; uremias
Parent terms: is a kidney failure
Child terms with annotated genes: hemolytic-uremic syndrome (21)
